Gene list: 786O-kidney
Species: Homo sapiens
Database: Enrichr library Achilles fitness
Set type: genes whose shRNA knockdown changes the fitness of a cancer cell line more than in other lines
Resource: http://www.broadinstitute.org/achilles

Fitness increased (95):
PIM1, LILRP2, NUP58, CEPT1, INSM2, RPA3, HS6ST1, ENPP6, TREML2, POU4F3, B4GALNT4, KCNK10, PAN3, ZNF658, CBS, CHRD, NUP93, SLC30A7, PPP3CA, ENPP5, LEFTY2, BIRC5, TCEA3, OPN1LW, HNF4G,
UBE2I, OR1N2, ADGRE2, CEACAM22P, SLC34A3, SEMA7A, KRTAP10-5, GNAI2, COX4I1, FOXD3, PPP2R2A, NRAS, RBBP7, NUP205, EPRS1, ERBIN, KDM1A, GJA9-MYCBP, BAZ1A, IL17C, TNK2, CYBA, RPS4X, TTK, MKRN1,
CWC15, TSSK3, CHAF1A, TMEM33, NUP54, MYO18A, XCL1, PRDX6, RGS18, XCL2, AIPL1, PEX5, ATCAY, RYR2, HEXD-IT1, ORAI2, ABAT, ANXA8, H4C5, KIF5B, TCF3, NXF1, ZNF658B, CASP8, TACC3,
PPP4R1, TSLP, POLD1, SEMA5A, TMEM209, TMEM94, TRAIP, ZNF222, EFHD1, UGT1A1, SMC2, SRSF3, SGPP2, JOSD1, SLC5A11, SULT1C4, WWOX, HNF1A, EXOSC4, PURA

Fitness decreased (74):
ADAM17, AKT2, ARCN1, ARNT, ATP6V0C, ATP6V1B2, BAG4, BCL2L1, BMP2K, CACNA2D4, CD79A, CDH5, CHRNA4, COPA, COPE, CTRL, CWF19L1, DAG1, DNAJB11, EIF3J, EPAS1, ERCC2, ETNK1, FUS, FZD8,
GTPBP3, HHEX, HMSD, HNRNPU, IL17A, IRF8, ITGAV, MAP7D1, MTREX, NAPG, NR2E1, PAX8, PIP5KL1, POLE2, POLR3G, PPIE, PPP1R12A, PPP3CB, PRB4, PRDM4, PRKCI, PTEN, RAB31, RAB5B, RNASE4,
RNF138, RORA, RPP40, RPS29, SGPP1, SLC12A8, SLC25A12, SLC7A1, STAT5B, SUPT6H, TBC1D2B, TFRC, THPO, TIMM8A, TIRAP, TMEM126B, TPST2, TRIM25, TRPM2, TXNDC17, UGT2B15, ZIM2, ZNF362, ZNF77
